Organism: Danio rerio
Source: FishEnrichr library GO Biological Process 2018
Set type: genes annotated to a Gene Ontology biological process

Genes (13):
tpi1a gpib pck1 fbp1a fbp1b tpi1b g6pc3 gpia pck2 fbp2 g6pc1b pgk1 g6pc1a.1

Set: gluconeogenesis (GO:0006094)
